Organism: Mus musculus
Source: miEAA, miRWalk GO mature

microRNAs (2):
mmu-miR-15a-5p mmu-miR-125b-5p

microRNA set: GO0042756 drinking behavior
